microRNA set: UCGCCAC
Species: Homo sapiens
Database: miEAA, miRBase Seed family mature

microRNAs (1):
- hsa-miR-6788-3p
